Organism: Mus musculus
Source: miEAA, GO Annotations indirect mature

microRNAs (1):
- mmu-miR-7b-5p

microRNA set: chemoattraction of dopaminergic neuron axon (GO:0036516)
